# torsion dystonia 1

Organism: Homo sapiens
Source: Alliance of Genome Resources disease annotations
Evidence codes: IAGP association of genotype and phenotype; IEA electronic annotation

A generalized dystomia characterized by autosomal dominant inheritance of dystonia usually presenting initially as focal, typically in the limbs, but often generalizes with age that has material basis in heterozygous mutation in the TOR1A gene on chromosome 9q34.

Associated genes (4):
- TOR2A (torsin family 2 member A): implicated via orthology, IEA based on ooc-5 (Cel)
- TOR3A (torsin family 3 member A): implicated via orthology, IEA based on ooc-5 (Cel)
- TOR1A (torsin family 1 member A): implicated via orthology, IEA based on Tor1a (Mmu), ooc-5 (Cel) | implicated, IAGP
- TOR1B (torsin family 1 member B): implicated via orthology, IEA based on ooc-5 (Cel)

Identifier: DOID:0060730
Synonyms: dystonia musculorum deformans 1; dystonia musculorum deformans type 1; DYT1; early-onset generalized torsion dystonia; Early-Onset Primary Dystonia; Early onset torsion dystonia
Parent terms: is a autosomal dominant disease; is a Dystonia Musculorum Deformans
